GO term: thiamine transport
Species: Canis lupus familiaris
Database: Gene Ontology annotations
Description: The directed movement of thiamine into, out of or within a cell, or between cells, by means of some agent such as a transporter or pore. Thiamine is vitamin B1, a water soluble vitamin present in fresh vegetables and meats, especially liver.
Identifier: GO:0015888
Synonyms: thiamin transport; vitamin B1 transport
Parent terms: is a vitamin transport; is a nitrogen compound transport; is a sulfur compound transport
Child terms with annotated genes: thiamine transmembrane transport (8)
Aspect: biological process
Evidence codes: IBA biological aspect of ancestor; IEA electronic annotation

Genes annotated directly (4):
- SLC19A2 (solute carrier family 19 member 2): involved in, IBA; IEA
- SLC22A1 (solute carrier family 22 member 1): involved in, IEA
- SLC35F3 (solute carrier family 35 member F3): involved in, IEA
- SLCO5A1 (solute carrier organic anion transporter family member 5A1): involved in, IEA

Further genes annotated to more specific terms (6):
- LOC486151 (thiamine transporter 2)
- SLC19A4 (solute carrier family 19 member 4)
- SLC22A2 (solute carrier family 22 member 2)
- SLC25A19 (solute carrier family 25 member 19)
- SLC44A4 (solute carrier family 44 member 4)
- SLC47A1 (solute carrier family 47 member 1)
